STLK3/STK39
Homo sapiens, PTMsigDB

Category: kinase substrate sites curated by PhosphoSitePlus

Substrates and sites (9):
- SLC12A3 (solute carrier family 12 member 3): T60; T46; T55
- SLC12A5 (solute carrier family 12 member 5): T77; S82; T6; T1032; T92; S78
- SLC12A1 (solute carrier family 12 member 1): T105; T95; T100
- SLC12A7 (solute carrier family 12 member 7): T6; T973; T982; T980
- SLC12A2 (solute carrier family 12 member 2): T207; T203; T212
- SLC12A4 (solute carrier family 12 member 4): T991; T983; T993; T5
- SLC12A6 (solute carrier family 12 member 6): T1048; S96; T160
- SLC4A4 (solute carrier family 4 member 4): S65
- SNAI1 (snail family transcriptional repressor 1): T203
